Juvenile Myelomonocytic Leukemia
Homo sapiens, DisGeNET, curated associations

UMLS: C0349639
Class: Neoplastic Process

Associated genes (19):
- KRAS (KRas proto-oncogene, GTPase): score 1.00; CTD, ORPHANET, UNIPROT; 4 papers
- NF1 (neurofibromin 1): score 1.00; CTD, GENOMICS_ENGLAND, ORPHANET; 7 papers
- PTPN11 (protein tyrosine phosphatase non-receptor type 11): score 1.00; CTD, ORPHANET, UNIPROT; 8 papers
- CBL (Cbl proto-oncogene): score 0.80; CTD, GENOMICS_ENGLAND, ORPHANET; 5 papers
- NRAS (NRAS proto-oncogene, GTPase): score 0.80; CTD, ORPHANET, UNIPROT; 6 papers
- ARHGAP26 (Rho GTPase activating protein 26): score 0.60; CTD, GENOMICS_ENGLAND; 0 papers
- ASXL1 (ASXL transcriptional regulator 1): score 0.60; CTD, GENOMICS_ENGLAND; 2 papers
- SETBP1 (SET binding protein 1): score 0.55; CTD, UNIPROT; 2 papers
- RRAS (RAS related): score 0.51; CTD, ORPHANET; 2 papers
- CSF2 (colony stimulating factor 2): score 0.40; CTD; 1 papers
- RUNX1 (RUNX family transcription factor 1): score 0.38; CTD; 1 papers
- DNMT3A (DNA methyltransferase 3 alpha): score 0.38; CTD; 1 papers
- GATA2 (GATA binding protein 2): score 0.32; CTD; 1 papers
- JAK3 (Janus kinase 3): score 0.32; CTD; 1 papers
- EZH2 (enhancer of zeste 2 polycomb repressive complex 2 subunit): score 0.31; CTD; 1 papers
- RAC2 (Rac family small GTPase 2): score 0.31; CTD; 1 papers
- ZRSR2 (zinc finger CCCH-type, RNA binding motif and serine/arginine rich 2): score 0.30; CTD; 1 papers
- SH2B3 (SH2B adaptor protein 3): score 0.30; CTD; 1 papers
- RRAS2 (RAS related 2): score 0.30; CTD; 1 papers
